Relations of Homo sapiens SRPK3 in MSigDB transcription factor motif sets, through Pathway Commons

SRPK3 has its expression controlled by PAX4; REPIN1; STAT6.